# GUGACAG

Organism: Mus musculus
Source: miEAA, miRBase Seed family mature

microRNAs (1):
- mmu-miR-542-3p
